Organism: Homo sapiens
Source: Harmonizome dataset GO Biological Process Annotations
Set type: biological process
Association: gene-biological process associations from curated gene annotations
Measurement: association by literature curation

Genes (22):
- ULK1 (unc-51 like autophagy activating kinase 1)
- SQSTM1 (sequestosome 1)
- BECN1 (beclin 1)
- NPY (neuropeptide Y)
- ATG7 (autophagy related 7)
- TRIM13 (tripartite motif containing 13)
- ELAPOR1 (endosome-lysosome associated apoptosis and autophagy regulator 1)
- PINK1 (PTEN induced kinase 1)
- CYP27B1 (cytochrome P450 family 27 subfamily B member 1)
- WAC (WW domain containing adaptor with coiled-coil)
- PAFAH1B2 (platelet activating factor acetylhydrolase 1b catalytic subunit 2)
- SIRT1 (sirtuin 1)
- GHRL (ghrelin and obestatin prepropeptide)
- RAB12 (RAB12, member RAS oncogene family)
- SUPT5H (SPT5 homolog, DSIF elongation factor subunit)
- GHSR (growth hormone secretagogue receptor)
- LARP1 (La ribonucleoprotein 1, translational regulator)
- WDFY3 (WD repeat and FYVE domain containing 3)
- SNW1 (SNW domain containing 1)
- OPRM1 (opioid receptor mu 1)
- SCOC (short coiled-coil protein)
- RALB (RAS like proto-oncogene B)

Gene list: positive regulation of response to nutrient levels
Any process that activates or increases the frequency, rate or extent of a response to nutrient levels. (Gene Ontology, GO_0032109)
Link: http://amigo.geneontology.org/amigo/term/GO:0032109
